Organism: Homo sapiens
Source: Rat Genome Database disease ontology annotations
Evidence codes: IAGP association of genotype and phenotype

Genes annotated directly (1):
- MYL1 (myosin light chain 1): IAGP from ClinVar; IAGP from OMIM; IAGP from ClinVar PMID:25741868; 1 more

Disease: congenital myopathy 14
A congenital myopathy that is characterized by onset of severe muscle weakness apparent at birth and sometimes in utero and that has material basis in homozygous mutation in the MYL1 gene on chromosome 2q32. Affected infants have difficulty breathing independently and usually require mechanical ventilation for variable lengths of time.
Identifier: DOID:0081346
Synonyms: CMYO14; CMYP14; Congenital Myopathy with Fast-Twitch (Type ii) Fiber Atrophy; congenital myopathy with reduced type 2 muscle fibers; MYL1-RELATED CONDITION; MYOFTA
Parent terms: is a autosomal recessive disease; is a congenital myopathy; is a atrophic muscular disease
